HLF (HLF transcription factor, PAR bZIP family member) (part 1 of 2)
Homo sapiens, GTRD 20.06

Method: at least one ChIP-seq meta-cluster of the factor in the promoter, -1000 to +100 bp from the transcription start site

Bound genes (3504):
TIMM13, BCKDHA, ENSG00000271072, POM121, CHP1, HOMEZ, ERMAP, GPATCH4, AFAP1L1, SKIL, AC145285.6, VXN, VNN3P, BSN, NUDCD2, ZNF529, CATSPERB, AC040914.1, CYB5D1, JCHAIN, SRFBP1, CTR9, AL023803.2, IL34, ZDHHC6,
AP000821.1, NCR3LG1, PIM2, TACR1-AS1, AC005229.4, WAC, AC005540.1, RNF44, ZNF43, LINC02525, SNRPC, PDAP1, SYNCRIP, AC091133.1, LGALS8, FLJ13224, ENSG00000278963, BLOC1S3, UNC13D, C9orf152, PER3, UBE2V1, CDS2, PDP2, NCKAP1,
CHTOP, SLC7A6OS, LOC102723834, PKDCC, RPS10, ST3GAL5, SH3PXD2A, NIBAN2, BTF3L4, SMAD5-AS1, EID2, ERCC5, IFI27, RPS2P6, SNX10, WDPCP, ENSG00000223734, AP000769.2, SLC2A14, SIRT7, LINC01013, TXNDC11, MIMS1, SPATA31G1, NOS2,
WEE2-AS1, EDRF1, S100A6, RNU6-784P, SEMA4B, KRT18, UBE2Q2P2, BRWD1, ASNSD1, LINC02615, GARNL3, ATP2B4, LOC124900275, ABHD10, ENSG00000229747, AP003128.1, ZNF433-AS1, SELE, ACSM3, CTDSP2, PCBP1-AS1, LOC124900256, RNU7-183P, LOC100420583, NDP,
NQO2-AS1, AC105137.2, CCDC68, UBAP1, PLA2G4C, PRDX5, COX8CP1, IL23A, MYCBPAP, PRMT3, ENSG00000279374, TILRLS, ENSG00000273184, RNVU1-26, LAPTM4A, MTTP, NCOR1, RPIA, ZNF430, UBC, WDR81, ATG7, UBA6-DT, ENSG00000152926, TOPORS,
NANOS2, CEMIP2, SGPP1, SSR3, HBM, DDX42, FMN1, AC116025.2, P4HA3, POR, GPR146, KDM6B, PHACTR3, AC099508.2, FABP1, LRRC37A17P, EAF2, ZFAS1, B3GNT3, CUX1, RAB5IF, RMP24P1, FLRT3, NEURL1, GNB1,
ADRM1, PRODH2, DUT, RBBP8, NCOA4, AC011511.3, MROCKI, PITHD1, VGLL4, ENSG00000279753, SCAND3, KLHL28, DEPDC5, FGG, VSIG10, SPNS1, LINC01549, ZNF148, NFE2L2, PRRC2B, NHP2, CCDC175, ENSG00000273345, UTP18, DRAM1,
MBNL3, PXYLP1, CENPU, LRRC69, PFAS, OLFML2B, DIS3L2, CANX, CFLAR, BLOC1S5, GSTO1, FST, RNU6-1283P, DYNC2H1, IFT88, ZNF638, ENSG00000268858, PPIL1, CSNK1G2, GUK1, CPVL, ACSL5, STXBP6, DLEU2, PLA2G6,
DUSP9, GFPT2, AC013731.1, RSKR, HAUS6, AHCTF1, EXOSC8, BHLHE40, MRPL34, ELAPOR1, CHD2, ENSG00000197943, CCDC146, ATXN2L, VAMP5, LINC00921, BMPR1B, RNU1-103P, AKT1S1, FNTB, AKTIP, ZNF652-AS1, ENSG00000237529, CCDC9, MARCHF7,
RAD17, UGT2B10, DNAJC2, ENSG00000216813, RNU6-237P, MIR4633, ZNF181, BBX, EHMT1, ENSG00000272162, HINT1, SPAG17, ARSL, VNN1, MIA2, RPS6KA1, SDHAF1, OPN3, PAIP1, ENSG00000253428, MARCHF4, OGT, CDKN2D, PYCR1, HSPD1,
ENSG00000223716, PTOV1, SF3A3, LINC00941, PRAME, ZEB1, MIR4796, MEF2A, NR1D2, PHF19, LINC00327, PAK3, SPATA1, LSM5, NDUFA6, ENSG00000261423, FAAP100, ENSG00000229947, AC009097.4, ENSA, ENSG00000279679, HDAC11-AS1, CASP9, ABCG1, AC090922.1,
ENSG00000271215, PSMA3-AS1, IDH3A, AC015849.2, KNTC1, EYS, ENSG00000228782, TAF1D, RAPGEF5, TCEANC, EPB41L2, SBNO2, NIBAN3, ABCC6P1, SHC1, FGF14, IDH1-AS1, ANO10, OTUD4, ZNF14, NMT2, ENSG00000233720, RNF212, MACROH2A2, RAP1B,
FBXO38, KIAA1217, RTRAF, CFAP61, AC068888.2, TBC1D3P7, ENSG00000237021, MIR5091, NINJ2, LPXN, DHFR, ZNF221, ZDHHC5, DDX27, ZNF767P, AC079915.1, G3BP1, LHX8, ENSG00000230438, GCHFR, SETDB1, LOC100286962, ENSG00000238344, TNS4, CHPT1,
AP1G2, DSE, OGDHL, OR8B5P, RPS3A, MTAP, ZNF234, PLA2G2A, GPLD1, WEE1, ECI2, AC016876.3, MARK2P18, HHATL, RGMB, UBA5, AC005280.1, LTO1, ENSG00000245322, RNF138, OBSL1, TANK, HPCAL4, AC106028.4, RPSA,
RGR, SLC25A15, LRP1B, AC005726.1, BIRC6, PRRC2A, AC025165.4, LINC01960, PARD6A, AL389885.1, TXNDC15, LCOR, ATF7IP, HCAR2, DOCK6, SHANK2, RSPRY1, ESCO1, ENSG00000258689, MIR3178, PNPLA7, ENSG00000236107, MARCHF5, MIR4435-2HG, MIR638,
LINC02321, PATJ, MALAT1, MATCAP1, RNU7-61P, CDKL5, AC079790.1, SLC25A45, LOC100419912, HOMER2, HMGXB3, EEF1E1, TET2, TPM1, TMEM8B, SNORA54, ENPP3, ADIG, RPL7AP82, ATP9B, ENSG00000236352, ENSG00000275944, ENSG00000278953, FBXO32, ENSG00000223458,
ENSG00000229486, KIF13A, PSMD8, UGP2, LINC02371, LOC100419572, SLTM, AC004160.1, TENT5C, AL390763.1, MIGA2, MAP2K4, NEAT1, TRAM2-AS1, TPT1, ADCY4, ENSG00000205682, ZNF107, LRRC28, MAST3, AC079305.1, MED25, SLC22A12, FCF1, DNAJB9,
RPL23AP61, YWHAEP7, TBCCD1, RPUSD4, PPP2R5A, CFAP57, ENSG00000215838, SLC9B1, TBL1X, ZKSCAN1, AC092944.1, LOC100652758, C5orf46, EXOSC5, ZNF318, SPIRE1, CIBAR1-DT, IDH1, ENSG00000230647, RASSF4, H2BC21, RMC1, SREBF2, CD68, IRF2-DT,
BCAT1, RNU6-1005P, TSPYL1, RN7SL684P, ENSG00000267634, CHD1, AL354892.2, DZIP1, EMC8, CHKB-CPT1B, ENSG00000229766, IFRD1, ENSG00000279663, PHC3, TMEM97P1, VPS45, ZCCHC3, AC013549.3, TEX12, OSBP2, ENSG00000248585, PRKAB1, SENP8, TIA1, LIPT2,
RIPK4, ANK2, ZNF626, AFTPH, CCDC13, USP41P, MIR4773-1, FPGT-TNNI3K, TMCO6, SLC6A11, LAMA4, ARHGAP27, PARD6B, ENSG00000277672, MIR3651, TMX3, TP53, SLC22A11, BMX, DENND5B-AS1, SLC7A7, COQ7-DT, NDUFAF2, PLEKHH3, LCLAT1,
F11R, POFUT1, CPLX2, NPRL3, AFG1L, MASP1, TRMT10A, ENSG00000177738, NCOA7, RC3H2, ENSG00000275157, NAPA, LOC780529, CACYBP, PLAGL2, HLA-DOB, ERI2, ENSG00000253819, ZSCAN31, NLRC4, MRC2, LINC02331, MYADM, AL050320.1, MYO1A,
IL17D, CIMIP2B, FAM107B, POU2F1, EFNA1, MIR449B, LINC02920, CCR2, PTGDS, MIR4754, VPS53, ZFP91, HNRNPLL, CDK17, PLAUR, VWA8-AS1, AL135905.1, KRT8, GINS1, ENSG00000283445, ENSG00000225046, FAM13A, CA8, EMC3, PLEKHA3,
AFP, PAQR8, CLPB, UQCRB, STPG1, OSER1-DT, LINC03235, AC022098.4, AP3S2, FGL1, ZNF516, ENSG00000237557, AL354707.1, FHL1P1, AC007652.1, AL161729.2, ARHGEF2-AS1, RPS10-NUDT3, VILL, ELL, HYAL3, MTARC1, LOC105372165, RBPJ, MAST2,
FLACC1, ENSG00000166104, PLBD2, ENSG00000226900, HK1, CALM1, ENSG00000280262, SAXO4, ZNF230, HEMK2, MYH11, NFE2L3, CIITA, NR3C1, ACOX3, ENSG00000256028, ZCWPW2, SFR1, RNU4-29P, CEP250, ENSG00000235790, SUPV3L1, GPRC5C, GREB1, HPCAL1,
PTEN, CTSL, CHN2, ENSG00000275294, RSAD1, LCMT1, FGA, REX1BD, SLC12A4, MAP3K11, FAABTP, ENSG00000220949, ENSG00000267174, PTCH1, TRAPPC6A, ATP8A1, CALCOCO2, SLC22A8, RN7SL2, ENSG00000217404, ENSG00000236333, NEDD4, NRL, SCGN, LOC100131496,
C12orf56, OAZ1, CES4A, SOCS6, DENND11, MED29, G3BP2, MIR933, MAP3K8, SNX27, CHMP2A, ZNF680, NRARP, LINC00297, SYT17, EIF2S1, CACNB2, IMPA1, JDP2, ENSG00000229805, ENSG00000234352, ENSG00000278952, ENSG00000234119, PLAAT5, CSAD,
ENSG00000234896, CYGB, ZC3H12C, PSMB5, CYP4F12, NPSR1-AS1, LOC102724877, ZDHHC18, ARRDC3, AC025300.1, RPL34-DT, FPGS, ZNF516-AS1, DANCR, RALGDS, CYREN, DLG2, ZMIZ2, UMOD, RNY4P10, HAX1, NUDT9, CDC7, SH3RF1, IGLV6-57,
NAB2, LIG3, ENSG00000278876, HSD17B7P2, TCEA2, MAT1A, LOC100128362, SLC5A6, HMGB3P22, ZSCAN18, ENSG00000187534, LOC124900322, TM4SF4, MRPS15, RPS6KA2, C3orf86P, HOXA5, TFAP2E-AS1, DPY19L1, NDRG1, ARSB, HCG18, AHNAK, AC079793.1, RNF19A,
P2RY12, FUT3, TMEM170A, AC015802.1, ZNF540, LINC01305, PNP, ZNF420, SH3BP2, SLIT3, HILPDA, ENSG00000259404, SMAD4, DDX5, NET1, POLQ, DNAJB11, H2AC10P, GLRX5, ECHDC1, AC010731.2, LINC-PINT, PTGS1, AVPI1, SH3TC1,
MTF1, TRIP10, TCP11L2, ZNF682, SPOP, EIF3I, RNU4-49P, TRIM29, NDUFA6-DT, GAB1, GON4L, THOC7, NUP214, RNU4ATAC11P, PARAIL, TSPYL4, ENSG00000265758, DCUN1D5, SEZ6L2, RNA5SP146, AC019130.1, AREG, ENSG00000271943, ENSG00000257390, RNF185,
SNORA48, MRPS31, RIOX2, CNOT10, AC005828.4, CAST, DNAJC7, ADGRD1, APOL2, ENSG00000257465, SMG6, LINC01585, C2CD2, ENSG00000267737, ENSG00000256276, TMEM165, PCCB, SMARCA2, SIAH1, PSORS1C2, PCBP1, LINC00933, WDR43, CCDC25, WBP2,
PTK2, TARBP2, RNU6-598P, THOC3, SNX21, HOATZ, MPHOSPH10, XXYLT1, AC093677.2, ENSG00000267422, ENSG00000278144, RNA5SP116, KDM8, AC084030.1, CLASP1, CFAP58, MCF2L, MYBPC1, SP140L, ASXL2, ENSG00000158747, FOXG1, ENSG00000248740, KCNC3, ENSG00000266904,
TTC7B, ENSG00000183308, ENSG00000232546, LINC02679, ENSG00000232909, MIF4GD-DT, SPATA6, CCT7, BAZ2B-AS1, SOX17, SMAD1, HSDL2, RPF2, NDUFB3, OR5M4P, LOC101927377, TUT1, CEP131, ENSG00000260729, METTL14, FHIP1B, LINC02532, C4BPB, HMG20A, PSRC1,
LRIF1, RNU6-97P, ENSG00000237939, TRAF2, AC111149.2, SVIL, ADRA1D, ZFP36L1, BCL7C, STAMBP, ZFYVE19, CYSTM1, CASC3, SYT11, PELATON, DISP3, PABPN1, ESR1, DDX41, LOC124900409, SLC25A44, FGD2, MTCO3P47, DHX57, ENSG00000267340,
CREBBP, ENSG00000272556, TTC23, DCAF6, HRH3, LOC124904631, ATP5MC1, ENSG00000231113, TFF1, LCA5L, PDE4B, ZNF428, PECAM1, ADRA1A, RNF39, HSPA14, RNU6-859P, SLC9A5, SPTAN1, CS, TNFSF4, AC010976.1, MIR5696, ENSG00000281269, CPSF4L,
LASP1, AL355490.2, SRARP, ANKRD9, MCL1, IGFBP6, PIK3C2A, CCNB1IP1, ABCA7, GMCL1, CST13P, SERINC3, AC073263.2, GLA, PHLDB1, PUS7L, CHKB, ZNF821, CAMTA2, EIF3B, SRGAP3, IRF2BP1, KAT7, ANKRD44, ANGEL2,
AVIL, ENTPD5, ACTG1P16, HMMR, LINC01431, HSD17B1, SPRED2, RBM7, AL157400.5, ZHX3, DIPK1A, AADACP1, OPRM1, RNU6-105P, TIPRL, ZBTB40, NFKB1, LINC02275, LOC105376805, SIRAL2, AL138895.1, MUSTN1, ENSG00000255921, SSR4P1, NSDHL,
HCG11, FNIP2, ENSG00000184220, C20orf173, C1RL, WWTR1, LRRC8B, RXRB, KIFC3, SORL1, AL137856.1, ENSG00000232249, TAB2, KNL1, RAC1P7, MIR100HG, KIF5A, RAB6A, ENSG00000280061, ENSG00000271219, ENSG00000133961, MEIOB, U8, ENSG00000225022, ZNF57,
MICU1, TARS1, AK4, RNU5F-4P, CRIM1, LOC100507250, NDUFB6, ACTR3-AS1, IFIT3, IL21R, RNVU1-34, AC010333.3, CHD9, FBRS, KRT18P59, MTURN, AC087620.1, TBC1D9, SPOCK2, C2orf42, PDK1, LINC02614, NDUFV2, OVOL1, ZNF510,
AL031432.3, OMA1, TMEM123, TMBIM6, VEGFA, TRIM39, RPS6P17, GLG1, ERGIC1, ABCB9, AC096920.1, MAP3K2, RNASE3, MAGOH, TNFRSF12A, SMARCAD1, ITPRID2, ENSG00000241102, MARS1, ZNF22, MSANTD2, LOC101928053, EPS8L1, AP003306.1, CSNK2A1,
RPS5, CSK, GPX3, AL031274.1, BCL6, PIGU, ENSG00000266501, TMEM126B, SH2D6, ZNF486, MRPS31P5, EVPLL, MAP4K3, AL355303.1, TINAGL1, SLC2A9-AS1, RDH13, HCAR1, ENSG00000270604, CRELD1, TSEN54, ENSG00000225650, RANBP10, PHF20, TMEM87A,
ZEB1-AS1, NFYC, ZHX2, LOC124901527, SLC25A25, TMEM243, PCK2, ADH4, AC026688.2, RFX1, DUSP6, PREPL, RUVBL1, ENSG00000260914, AP003064.1, LINC02965, MNT, MAPK8IP2, DDX59, PIPOX, ENSG00000267239, SYN3, ANKS1B, WDR74, IL1RN,
AC023794.5, ATP5MC2, NUDT7, TBC1D13, GANAB, TMCO5A, EIF4A2, UBR5, ENSG00000225851, GLT8D2, SOX2-OT, FOXA2, MTHFD1L, PLA2G1B, ENSG00000272205, RAD51B, ZNF580, TRIB3, SALL3, ENSG00000215483, RSRP1, AC089998.4, NECTIN3, CPNE6, NFKBIB,
RPL7AP6, C11orf52, THUMPD3-AS1, RHOG2P, ZNF415, C18orf54, PLPP5, PIGBOS1, AC073842.1, ENSG00000235084, ENSG00000228791, CHMP4C, CD4, TTC41P, RADX, ASPHD1, FANCI, BCO1, CP, MYH9, HDAC5, LRBA, SEPTIN8, CLCNKA, SLC2A4RG,
SLC36A4, FAM184A, MIR9-3HG, ZSCAN16-AS1, MON1B, DNAH11, PEBP4, IL23R, AGPAT4-IT1, NUP98, AC027117.1, NHSL1, TES, AC074327.1, JTB, UPF3A, ENSG00000253603, LYRM1, AC092067.1, LINC01134, SF3B5, ENSG00000232874, DNAJB14, TRIM50, LINC00642,
SLC60A2-DT, RNF145, SNORA63B, HAL, SRA1, ANKRD16, CTIF, SF3B3, STK40, RWDD3, CARD16, LMNB1-DT, CHMP3, EIF2S3, RIOK3, PNKD, AL365356.1, AC087260.1, OR5M3, SLC17A2, ASB9, CD3D, NRIP1, MOCS3, RNU6-759P,
RPL9, MYL6, LZTFL1, AL358115.1, U3, ENSG00000255508, CYP51A1-AS1, ELAC2, ATP6V1E2, ATP2B3, FAM20B, ENSG00000230658, SPRED1, SDHAF3, SMAD3-AS1, RNU5A-8P, AC104316.2, SLC6A15, AC025171.4, BAZ1B, ENSG00000227702, BAIAP2, ENSG00000254310, LUZP1, ENSG00000254512,
SLC33A1, IL5RA, ZNF56P, UBQLN1, AMIGO1, ANGPTL8, SMAP2, EIF4G2, COXFA4, MROH8, GOT1-DT, IL4R, HRG, CMC2, UBB, DENND1B, ACSM2A, ENSG00000274197, KLF5, NXN, ATP6V0E1, FFAR3, ENSG00000254275, RAB11A, BDNF-AS,
ANK3, ACSM1, SET, NARS1, FGFR2, GAS2, PDE4D, LRIG2, HECTD4, RHBDF1, B4GALT2, BICRAL, TEX2, ENSG00000234350, BSPRY, CORO7-PAM16, RORC, ACSL6, ENSG00000213297, GFI1B, FBXL5, TMEM231, ADTRP, ZC3H7A, CFAP299,
BBS5, ZNF101, ENSG00000257489, ELP2, DDX39B, BAG6, AEBP2, ENSG00000251682, LONP2, SH2D4A, AGPAT3, OGFR, NAA60, ENSG00000279304, SF3A2, MIR4258, CDKL3, HDAC4-AS1, BAIAP3, PCSK7, FAM76A, EIF5, AC020891.2, SLC10A1, ENSG00000224078,
TMEM182, RPL35A, CHMP4A, PEF1, MMP2, ZNF23, ENSG00000283485, UBP1, EEF2, OSMR, AK2, HPN-AS1, GAS2L3, ENSG00000250815, MYEOV, AC022511.1, TEX30, RN7SKP152, SULF2, ISOC2, DHRS12, KCND1, LONRF3, HMBOX1, SELENBP1,
MORN2, ENSG00000244301, AC092120.1, PHYKPL, CHRNA9, GSTA3, CHAF1A, MKNK2, GATAD2A, NPPA-AS1, CLDN6, KPNA2, XYLB, KCND3, RNA5SP371, MBTD1, ZNF585A, SRC, TSN, RNA5SP60, AC007014.2, AC111182.1, ERI1, CST5, ALG3,
SKA3, FUT1, AC092542.1, GALNT13, PPP1R13L, FAM161A, UNC80, CSTA, STARD6, TMIGD3, NFIA, OSBPL10, C8orf33, AL118558.3, LHX6, ZNF460, MAP3K2-DT, OR10G8, GLRA1, SNAPC1, ENSG00000249572, CHRNB2, HDGFL2, HNRNPF, EEF1A1P34,
CYP2S1, MMS19, ZNF644, BDP1, PPL, KSR1, PLK3, ENSG00000267597, COASY, CNST, DDHD2, STRIP1, LACTB2-AS1, THAP2, ENSG00000234816, ABCA5, RPS19BP1, GPN1, TXNDC12, IQGAP2, ENSG00000280987, ESRRA, GAPVD1, ZP3, RCAN3,
APOL3, IRAK4, CBX4, ALG5, ARIH1, FPGT, CCDC92B, URB1, ENSG00000279007, SCAF1, CCDC47, NUP35, COG4, AC005779.1, TRAK1, ATF6, TEF, SIPA1L1, RPL10AP6, AIG1, ZNF143, PDLIM5, TRUB2, ADGRA3, PGBD5,
LDLRAD4, ADORA3, SNAI2, AL135999.3, LOC100506235, COX14, RNY1P5, LINC01767, ENSG00000233040, SFRP4, METTL17, URAHP, NOL7, AL138762.1, PSMC2, HSPA4L, CYCS, STMN3, RNU7-200P, ENSG00000228839, CRCP, ACAD11, CDKL4, ZBTB44, CAB39,
ABT1, ZBTB5, H2AC6, ENSG00000236347, TPK1, WDR59, ENSG00000260669, PNPLA2, ENSG00000230258, PRLR, RNU6-313P, ENSG00000234928, PDE3B, GIHCG, LOC105370777, ZNF439, MYBPHL, ENSG00000236797, FRRS1L, APOA5, ZNF250, C4orf36, NEB, HSD17B1P1, CCDC136,
JMJD1C, NDUFAF7, ITGA1, ENSG00000283263, RNA5SP333, ARL5AP3, LIN37, MIR7850, MCTP1, REEP6, RPA2, ZBTB7C, PEX10, ECPAS, EEIG1, OR6C68, ATXN7, FARS2-AS1, PCDHA12, ENSG00000258769, LIMA1, ENSG00000259349, MRPS24, ENSG00000272384, AC025283.2,
PTPRU, IFITM2, ENSG00000269837, UTRN, STC2, MMACHC, C2orf76, IGFBPL1, OTUD6B, HERPUD1, LOC124900400, DRC9, AC104964.4, HLA-L, AC099524.1, ZNF235, LRRC23, AC016738.1, IGLV1-41, ENSG00000251011, SLC4A3, FXYD6-AS1, RN7SL813P, FOSL2-AS1, ENSG00000231549,
GATM, TMEM215, MIR3926-2, HACL2, NEUROD2, SUMF2, MAPK6, HDAC11, ARHGEF33, ENSG00000228340, ENSG00000237499, PPP6C, MIPEPP3, HLA-DMA, AL136309.4, F13B, KLKB1, PICALM, TBC1D16, AKT2, HAPSTR1, SLC23A1, CLK2, GET3, LYST,
RPS13P4, DEFB1, AGA, DUSP14, ZCCHC4, AC011498.1, MED30, ENSG00000140650, APOA1, SCLT1, PRC1, MIR6876, SLF2, PIN4, ENSG00000282885, COL9A3, TRMT112, KBTBD3, PLEKHM1, G6PC1, AC124016.2, AC092068.1, ARMC5, AL122125.1, IKZF4,
MYOM3, ENSG00000267598, ASPG, ENSG00000240216, PRKN, ANP32B, ENSG00000273015, COX8A, TMEM94, PCBP2, CCDC18, ENSG00000271232, CNGA4, ENSG00000228044, MTHFD2L, ENSG00000260213, HHATL-AS1, ENSG00000223741, DMGDH, DCTN6-DT, UBE2H, ELF2, SMARCAD1-DT, C19orf48P, DUSP16,
SELENOP, ENSG00000257878, ENSG00000276470, ZNF571, SAA2-SAA4, ENSG00000261717, COPS5, AKAP19, PRNP, LPIN2, ENSG00000280850, CIMAP1C, ENSG00000258202, CYP4A11, ERRFI1, SERTAD2, MIR6864, STMP1, LCN15, SLC7A6, AIFM2, ENSG00000214439, SOCS2, GAL3ST1, PAK1,
SHMT2, EHD1, ENSG00000279509, RN7SL757P, BCAS2, ENSG00000279722, AC068389.3, ENSG00000254851, ENSG00000225807, RANBP6, MRPS30, ENSG00000230142, FCRLA, ACSS2, TAS1R1, GLUD1, LARS2, AC009087.1, PHF12, CD302, SFXN1, ENSG00000253047, GPBP1, ZNF484, NAA80,
SCAND3-AS1, AC025048.1, OTOGL, RAB27A, ENSG00000249293, LONRF1, AFG2B, KLHL12, GHITM, PCK1, ENSG00000255663, CLU, CPSF4, SIK3, SRP72P2, YIF1B, AC008250.2, CAMK2D, ANG, AJUBA, H1-2, SNORD84, TFAP4, AKR1C4, NRIP3,
FAM181A-AS1, CDKN2B-AS1, COMMD1, SLC11A2, SMAD3, ENSG00000278951, PHLDA3, FKBP15, GVQW3, ZNF165, ALDH3A1, PCNX3, RP9P, APPBP2, MAPRE2, THAP12, ENSG00000248050, DENND4A, FERMT1, ENSG00000247373, TIMM44, PFDN6, NVL, SLC39A10, AC124067.4,
VCAN-AS1, LGALSL, CGNL1, RN7SL252P, ITK, ENSG00000242387, ENSG00000280211, CCR7, UBE2I-AS1, ARID1B, TCF3, BRD4, FBXO22, POC1A, RAD23B, CHI3L2, SMARCE1P1, SFPQ, CEMP1, GHRL, TRIB1, CRYBA4, ENSG00000244382, LYRM7, RNU6-1018P,
RPL13A, MRPL54, MIR1976, ZBTB10, EEF1A1, PUS10, ENSG00000228917, AC022509.4, CTPS1, SERPINF1, AZI2, ILF2, ENSG00000237276, BPHL, MACO1, AL356740.3, AC010547.2, ARID5B, EXOC3L4, AC126696.1, KIAA0232, PDE11A, EMSY-DT, LOC100420790, ENSG00000197099,
AC137579.1, DAPK2, TCF4, ENSG00000279174, GNB4, PGAP4, ENSG00000242242, SPHK1, RASEF, PMS2, SINHCAF, SP1, AP2B1, H2AC13, LRRTM3, SCN2A, RIMKLB, NDST3, CASS4, UBE2B, CRIPT, EWSR1, ENSG00000176654, LOC100418888, AC004837.2,
LAMB4, AC003991.1, RAD51, CYP2G1P, RBM14, AP000879.2, URAD, SMAD6, CTSH, SIRT2, EIPR1, MAP1LC3B, ENSG00000255606, ENSG00000263788, SRRM3, SCAP, ZNF429, DNAH17, SCARNA13, LINC03064, ALAS1, TM7SF3, NT5C3A, SMIM2-AS1, OGFOD2,
AL139246.4, ERLEC1, MSH3, MGST1, ENSG00000226962, AC137834.2, SCARB1, LOC107986337, SLC13A2, IFT81, PPP1R13B, GTF3C2, SCFD1, AL162385.2, MIR5194, TBC1D17, NINL, ENSG00000227634, ENSG00000263212, NFIL3, SZRD1, DLX1, TLE4, GNPNAT1, FRMD8
